Organism: Homo sapiens
Source: Rat Genome Database disease ontology annotations
Evidence codes: IAGP association of genotype and phenotype

Genes annotated directly (100):
- MT-ND1 (mitochondrially encoded NADH dehydrogenase 1): IAGP from ClinVar PMID:10590437
- KIF11 (kinesin family member 11): IAGP from ClinVar PMID:25741868
- CHM (CHM Rab escort protein): IAGP from ClinVar PMID:21905166
- CEP19 (centrosomal protein 19): IAGP from ClinVar PMID:29127258
- KIAA0586 (KIAA0586): IAGP from ClinVar PMID:25741868
- USH1G (USH1 protein network component sans): IAGP from ClinVar PMID:24033266; IAGP from ClinVar PMID:25741868
- NR2E3 (nuclear receptor subfamily 2 group E member 3): IAGP from ClinVar PMID:10655056
- TUBB4B (tubulin beta 4B class IVb): IAGP from ClinVar PMID:25741868
- PRPF3 (pre-mRNA processing factor 3): IAGP from ClinVar PMID:25741868
- PNPLA6 (patatin like domain 6, lysophospholipase): IAGP from ClinVar PMID:18313024; IAGP from ClinVar PMID:25741868
- USH2A (usherin): IAGP from ClinVar; IAGP from ClinVar PMID:10729113; IAGP from ClinVar PMID:16963483; 6 more
- BBS2 (Bardet-Biedl syndrome 2): IAGP from ClinVar PMID:11285252; IAGP from ClinVar PMID:11567139
- CRB1 (crumbs cell polarity complex component 1): IAGP from ClinVar PMID:10508521; IAGP PMID:23767994; IAGP from ClinVar PMID:25741868
- WDR19 (WD repeat domain 19): IAGP from ClinVar PMID:23683095
- RPGR (retinitis pigmentosa GTPase regulator): IAGP from ClinVar PMID:11992260; IAGP from ClinVar PMID:14564670; IAGP from ClinVar PMID:15364249; 3 more
- SCAPER (S-phase cyclin A associated protein in the ER): IAGP from ClinVar; IAGP from ClinVar PMID:25741868
- POGZ (pogo transposable element derived with ZNF domain): IAGP from ClinVar PMID:25533962
- GNAT2 (G protein subunit alpha transducin 2): IAGP from ClinVar PMID:12077706; IAGP from ClinVar PMID:25741868
- VPS13B (vacuolar protein sorting 13 homolog B): IAGP from ClinVar PMID:15141358
- SNRNP200 (small nuclear ribonucleoprotein U5 subunit 200): IAGP from ClinVar PMID:25741868
- HECW2 (HECT, C2 and WW domain containing E3 ubiquitin protein ligase 2): IAGP from ClinVar PMID:25741868
- HK1 (hexokinase 1): IAGP from ClinVar PMID:25190649
- NMNAT1 (nicotinamide nucleotide adenylyltransferase 1): IAGP from ClinVar PMID:20301475; IAGP from ClinVar PMID:25741868
- IQCB1 (IQ motif containing B1): IAGP from ClinVar PMID:15723066
- CEP290 (centrosomal protein 290): IAGP from ClinVar PMID:16909394; IAGP from ClinVar PMID:25741868
- TMEM67 (transmembrane protein 67): IAGP from ClinVar PMID:18414213
- KLHL7 (kelch like family member 7): IAGP from ClinVar PMID:19520207
- RBP3 (retinol binding protein 3): IAGP from ClinVar; IAGP from ClinVar PMID:23105016
- RPE65 (retinoid isomerohydrolase RPE65): IAGP from ClinVar PMID:11462243; IAGP from ClinVar PMID:25741868
- IMPG1 (interphotoreceptor matrix proteoglycan 1): IAGP from ClinVar PMID:25741868
- OTX2 (orthodenticle homeobox 2): IAGP from ClinVar PMID:25741868
- MAPKAPK3 (MAPK activated protein kinase 3): IAGP from ClinVar PMID:28492532
- BBS5 (Bardet-Biedl syndrome 5): IAGP from ClinVar PMID:18203199
- RAB28 (RAB28, member RAS oncogene family): IAGP from ClinVar; IAGP from ClinVar PMID:23746546
- MVK (mevalonate kinase): IAGP from ClinVar PMID:10369261; IAGP from ClinVar PMID:25741868
- CLRN1 (clarin 1): IAGP from ClinVar PMID:11524702; IAGP from ClinVar PMID:25741868
- PITPNM3 (PITPNM family member 3): IAGP from ClinVar; IAGP from ClinVar PMID:25741868
- MYO7A (myosin VIIA): IAGP from ClinVar PMID:10094549; IAGP from ClinVar PMID:17361009; IAGP from ClinVar PMID:22135276; 2 more
- WDR35 (WD repeat domain 35): IAGP from ClinVar PMID:25741868
- BBS7 (Bardet-Biedl syndrome 7): IAGP from ClinVar PMID:12567324
- AMBN (ameloblastin): IAGP from ClinVar PMID:25741868
- PRPF31 (pre-mRNA processing factor 31): IAGP from ClinVar PMID:16917484; IAGP from ClinVar PMID:18317597
- IFT57 (intraflagellar transport 57): IAGP from ClinVar PMID:25741868
- RP1 (RP1 axonemal microtubule associated): IAGP from ClinVar PMID:11527933
- BEST1 (bestrophin 1): IAGP from ClinVar PMID:25741868
- CERKL (CERK like autophagy regulator): IAGP from ClinVar PMID:30718709
- MERTK (MER proto-oncogene, tyrosine kinase): IAGP from ClinVar PMID:25741868
- CACNA1F (calcium voltage-gated channel subunit alpha1 F): IAGP from ClinVar PMID:11281458; IAGP from ClinVar PMID:25741868
- CDHR1 (cadherin related family member 1): IAGP from ClinVar PMID:23044944; IAGP from ClinVar PMID:25741868
- CNGB1 (cyclic nucleotide gated channel subunit beta 1): IAGP from ClinVar PMID:15557452; IAGP from ClinVar PMID:21147909
- ALMS1 (ALMS1 centrosome and basal body associated protein): IAGP from ClinVar PMID:11941370; IAGP from ClinVar PMID:17594715
- RPGRIP1 (RPGR interacting protein 1): IAGP from ClinVar PMID:25741868
- OPA1 (OPA1 mitochondrial dynamin like GTPase): IAGP from ClinVar PMID:25741868
- SAG (S-antigen visual arrestin): IAGP from ClinVar PMID:17576681
- ADGRV1 (adhesion G protein-coupled receptor V1): IAGP from ClinVar; IAGP from ClinVar PMID:25741868
- CREBBP (CREB binding lysine acetyltransferase): IAGP from ClinVar PMID:25741868
- IFT88 (intraflagellar transport 88): IAGP from ClinVar PMID:25741868
- CCDC28B (coiled-coil domain containing 28B): IAGP from ClinVar PMID:25741868
- SLC19A2 (solute carrier family 19 member 2): IAGP from ClinVar PMID:19643445
- ACBD5 (acyl-CoA binding domain containing 5): IAGP from ClinVar; IAGP from ClinVar PMID:28492532
- ABCA4 (ATP binding cassette subfamily A member 4): IAGP from ClinVar; IAGP from ClinVar PMID:10090887; IAGP from ClinVar PMID:10413692; 15 more
- CHD2 (chromodomain helicase DNA binding protein 2): IAGP from ClinVar PMID:25741868
- CFAP410 (cilia and flagella associated protein 410): IAGP from ClinVar PMID:25741868; IAGP from ClinVar PMID:27596865
- CRX: IAGP from ClinVar PMID:10874321; IAGP from ClinVar PMID:11971869; IAGP from ClinVar PMID:22968130; 4 more
- FLVCR1 (FLVCR choline and heme transporter 1): IAGP from ClinVar PMID:17576681; IAGP from ClinVar PMID:25741868
- CNGA3 (cyclic nucleotide gated channel subunit alpha 3): IAGP from ClinVar; IAGP from ClinVar PMID:11536077; IAGP from ClinVar PMID:25741868
- RLBP1 (retinaldehyde binding protein 1): IAGP from ClinVar PMID:11301032
- PDE6B (phosphodiesterase 6B): IAGP from ClinVar PMID:18310263
- EYS (EGF-like photoreceptor maintenance factor): IAGP from ClinVar PMID:16199547; IAGP from ClinVar PMID:25741868
- PCARE (photoreceptor cilium actin regulator): IAGP from ClinVar PMID:20398886; IAGP from ClinVar PMID:25741868
- TTLL5 (tubulin tyrosine ligase like 5): IAGP from ClinVar PMID:25741868
- CLCN4 (Cl-/H+ antiporter 4): IAGP from ClinVar PMID:28492532
- AHI1 (Abelson helper integration site 1): IAGP from ClinVar PMID:15322546
- SPG7 (SPG7 matrix AAA peptidase subunit, paraplegin): IAGP from ClinVar PMID:16534102
- TBCK (TBC1 domain containing kinase): IAGP from ClinVar PMID:25741868
- UNC119 (unc-119 lipid binding chaperone): IAGP from ClinVar; IAGP from ClinVar PMID:25741868; IAGP from ClinVar PMID:28492532
- USH1C (USH1 protein network component harmonin): IAGP from ClinVar PMID:10973247
- CWC27 (CWC27 spliceosome associated cyclophilin): IAGP from ClinVar PMID:25741868
- RHO (rhodopsin): IAGP from ClinVar PMID:10967073; IAGP from ClinVar PMID:11139241
- PPT1 (palmitoyl-protein thioesterase 1): IAGP from ClinVar PMID:10679943
- TULP1 (TUB like protein 1): IAGP from ClinVar PMID:15024725; IAGP from ClinVar PMID:25342620
- FDXR (ferredoxin reductase): IAGP from ClinVar PMID:25741868
- GNPTG (N-acetylglucosamine-1-phosphate transferase subunit gamma): IAGP from ClinVar PMID:15060128
- NBAS (NBAS subunit of NRZ tethering complex): IAGP from ClinVar PMID:25741868
- GUCY2D (guanylate cyclase 2D, retinal): IAGP from ClinVar; IAGP from ClinVar PMID:28492532
- CDH23 (cadherin related 23): IAGP from ClinVar PMID:11138009; IAGP from ClinVar PMID:28492532
- IFT122 (intraflagellar transport 122): IAGP from ClinVar PMID:25741868
- MAGEL2 (MAGE family member L2): IAGP from ClinVar PMID:25473036
- IFT81 (intraflagellar transport 81): IAGP from ClinVar PMID:25741868
- MT-TK (mitochondrially encoded tRNA lysine): IAGP from ClinVar PMID:10590437
- INPP5E (inositol polyphosphate-5-phosphatase E): IAGP from ClinVar PMID:19668216; IAGP from ClinVar PMID:23034536; IAGP from ClinVar PMID:23386033; 1 more
- SLC35A2 (solute carrier family 35 member A2): IAGP from ClinVar PMID:25741868
- MT-TY (mitochondrially encoded tRNA tyrosine): IAGP from ClinVar PMID:10590437; IAGP from ClinVar PMID:25741868
- PANK2 (pantothenate kinase 2): IAGP from ClinVar PMID:11479594
- IMPG2 (interphotoreceptor matrix proteoglycan 2): IAGP from ClinVar PMID:16199547
- MORC2 (MORC family CW-type zinc finger 2): IAGP from ClinVar PMID:25741868
- PMM2 (phosphomannomutase 2): IAGP from ClinVar PMID:10386614
- PRPH2 (peripherin 2): IAGP from ClinVar; IAGP from ClinVar PMID:11139241; IAGP from ClinVar PMID:25741868; 1 more
- PROM1 (prominin 1): IAGP from ClinVar; IAGP from ClinVar PMID:17605048; IAGP from ClinVar PMID:25741868
- KCNV2 (potassium voltage-gated channel modifier subfamily V member 2): IAGP from ClinVar; IAGP from ClinVar PMID:16909397; IAGP from ClinVar PMID:25741868

Genes annotated directly: IAGP from ClinVar (9):
- RP1L1 (RP1 like 1)
- DSE (dermatan sulfate epimerase)
- PUF60 (poly(U) binding splicing factor 60)
- RAX2 (retina and anterior neural fold homeobox 2)
- ADAM9 (ADAM metallopeptidase domain 9)
- CUX2 (cut like homeobox 2)
- RAD21 (RAD21 cohesin complex component)
- BBIP1 (BBSome interacting protein 1)
- CACNA2D4 (calcium voltage-gated channel auxiliary subunit alpha2delta 4)

Further genes annotated to more specific terms (16):
RRM2B, GUCA1A, POC1B, ARL2, AMH, SEMA4A, CFAP418, PBX3, DRAM2, TLCD3B, CEP250, CRLF1, CNNM4, RIMS1, CEP78, RIMS2

Disease: cone-rod dystrophy
A retinal degeneration that characterized by progressive deterioration of the cone and rod photoreceptor cells.
Identifier: DOID:0050572
Synonyms: cone-rod degeneration; cone rod degenerations; cone-rod dystrophies; cone-rod retinal dystrophies; cone rod retinal dystrophy; CORD
Parent terms: is a monogenic disease; is a fundus dystrophy; is a Hereditary Eye Diseases
Child terms with annotated genes: cone-rod dystrophy 14 (2); cone-rod dystrophy 21 (1); cone-rod dystrophy 22 (1); cone-rod dystrophy 24 (1); cone-rod dystrophy 2 (3); X-linked cone-rod dystrophy 3 (1); X-linked cone-rod dystrophy 1 (2); cone-rod dystrophy 1 (1); cone-rod dystrophy 5 (1); cone-rod dystrophy 6 (3); cone-rod dystrophy 7 (1); cone-rod dystrophy 3 (3); Newfoundland cone-rod dystrophy (1); cone-rod dystrophy 13 (1); cone-rod dystrophy 10 (1); cone-rod dystrophy 11 (1); cone-rod dystrophy 12 (3); cone-rod dystrophy 9 (1); cone-rod dystrophy 15 (2); cone-rod dystrophy 16 (2); cone-rod dystrophy 18 (1); cone-rod dystrophy 19 (1); cone-rod dystrophy 20 (2); Jalili syndrome (1); Cone-Rod Dystrophy and Hearing Loss (2); CONE-ROD SYNAPTIC DISORDER SYNDROME, CONGENITAL NONPROGRESSIVE (1); Rod-Cone Dystrophy, Sensorineural Deafness, and Fanconi-Type Renal Dysfunction (1); Microcornea, Rod-Cone Dystrophy, Cataract, and Posterior Staphyloma 1 (1)
